Organism: Homo sapiens
Source: Harmonizome dataset HuGE Navigator Gene-Phenotype Associations
Set type: phenotype
Association: gene-phenotype associations by automated GWAS curation
Measurement: genetic association by text-mining

Genes (482):
ABCC6, ABI3BP, ACSBG1, ADAD1, ADGRB3, AFF3, AFG1L, AGBL4, AJAP1, AK8, AMD1, ANKRD44, ANTXR2, APP, ARK2N, ARMC2, ASCC3, ATG16L1, ATG5, ATXN2, AUTS2, BACE2, BACH2, BBOX1, BBX,
BEND3, BHMT, BHMT2, BLTP1, BTNL2, C1QTNF6, C3, C5, CA10, CAAP1, CACNA1D, CACNA2D1, CACNA2D3, CCDC33, CCL2, CCL5, CCN4, CCR1, CCR2, CCR3, CCR5, CCR6, CD14, CD209, CD28,
CD3D, CD3E, CD3G, CD74, CD80, CDC34, CDC5L, CDK11A, CELF4, CEP85L, CFAP61, CHCHD3, CHCHD6, CHRM3, CHST11, CIITA, CILK1, CLEC16A, CNPY2, CNR2, COBL, COMMD1, CR2, CREB5, CRYBG1,
CSMD1, CSMD2, CTBP2, CTLA4, CTNNA2, CTNND2, CTSH, CXCL6, CXCR4, CYP11A1, DAO, DCBLD1, DCC, DDO, DDX1, DEFB1, DEFB103B, DEFB104A, DFFA, DIAPH1, DLAT, DLC1, DLG5, DMAC1, DNAH17,
DOCK7, DSCAM, DSE, DTWD2, DUSP10, E2F7, EFCAB6, EHHADH, ELMO1, EMCN, EPHA8, ERBB3, ERBB4, ERICH6, ESAM, EYA1, F13A1, F2, F5, FAM110B, FAM184A, FANK1, FAS, FBXL21P, FCGR2A,
FCGR3A, FGB, FGF1, FHIT, FIG4, FIGN, FOXO3, FOXP2, FOXP3, FRK, FUT2, FYN, GAB4, GALNT17, GALNT18, GAREM1, GDNF, GJA1, GPR6, GREB1, GRIK2, GSTA4, GTF2IRD1, GTF3C6, GUCY1A2,
HAAO, HACE1, HDAC2, HDAC7, HECA, HERPUD2, HFE, HLA-A, HLA-B, HLA-C, HLA-DQA1, HLA-DQB1, HLA-DRA, HLA-DRB1, HLA-DRB5, HLA-G, HLA-T, HMHB1, HP, HSF2, ICAM1, ICOS, ICOSLG, IFI30, IFIH1,
IFNB1, IFNG, IFNLR1, IGF2R, IGSF21, IK, IL10, IL10RA, IL12A, IL12B, IL12RB1, IL13, IL15, IL15RA, IL16, IL17A, IL17B, IL17F, IL17RA, IL18, IL18R1, IL18RAP, IL1A, IL1B, IL1RAP,
IL1RN, IL2, IL21, IL22, IL22RA1, IL22RA2, IL23A, IL23R, IL2RA, IL2RB, IL3, IL4, IL4R, IL5, IL6, IL6R, IL6ST, IL7, IL7R, IL9, IMMP2L, INS, IRAK2, IRF1, IRGM,
IRX1, IRX3, ITGB3, ITGBL1, ITK, JAK2, JAKMIP2, KCNIP4, KCNJ13, KCNJ16, KIR2DL1, KIR2DL2, KIR2DL3, KIR2DL5A, KIR2DL5B, KIR2DS2, KIR2DS3, KIR3DL1, KLF10, KLF12, KLHL29, KMT2C, KPNA5, KRI1, LAMA4,
LBH, LCT, LECT2, LILRA3, LINC00583, LINGO2, LOC728755, LONRF2, LPP, LRRC3B, LSM4, LTA, LYRM7, MACROD2, MAGI2, MAML2, MAN1A1, MARCKS, MARCO, MAS1, MBL2, MCM9, MEIS1, MGAT4C, MICA,
MICAL1, MICB, MMD2, MMEL1, MMP1, MMP16, MMP3, MN1, MOB3B, MPPED2, MRPS6, MSANTD2, MSX2, MTHFD1, MTHFR, MTIF3, MTR, MTRES1, MTRR, MYCBP2, MYH13, MYO9B, NFKB1, NGFR, NIBAN1,
NKX2-3, NLRP1, NLRP3, NME7, NOD2, NPS, NPY, NR2E1, NR3C1, NSUN3, NT5DC1, NTNG1, NUP98, NUS1, OLIG3, ORC5, OSTM1, P2RX6, PALD1, PARD3, PBX3, PCDH15, PCNX1, PDE1C, PDE4B,
PDSS2, PEBP4, PKIB, PLCB1, PLEK, PLXNA1, POPDC3, POU2AF3, POU2F1, PPIL6, PPM1L, PPP6C, PRDM16, PREP, PRKCQ, PTHLH, PTPN11, PTPN13, PTPN2, PTPN22, PTPRD, PUM3, PUS10, QRSL1, R3HDM1,
RAB3C, RBAK, RBM19, RBPJ, REL, RETN, REV3L, RFX6, RGS1, RIMS1, RNF152, ROBO2, RORC, ROS1, RPF2, RUNX3, SANBR, SBK1, SCHIP1, SCML4, SDHD, SEC23IP, SELE, SELL, SERPINA13P,
SERPINE1, SERPINE2, SERTAD4-AS1, SESN1, SESTD1, SH2B3, SH2D2A, SH3TC1, SH3TC2, SIRT3, SLA, SLC10A7, SLC12A2, SLC15A2, SLC16A10, SLC22A16, SLC24A2, SLC25A1, SLC25A2, SLC25A21, SLC36A2, SLC6A6P1, SLIT3, SLITRK1, SMPDL3A,
SMYD2, SNX3, SOCS1, SOCS3, SORBS2, SOX6, SPAAR, SPEF2, SPINK1, SPINK2, SPINK4, SPINK5, SPP2, SRBD1, ST6GAL2, STAT3, STK24, STK32A, STK32B, STK38L, SUN1, SWT1, TAF3, TAFA2, TAGAP,
TBX21, TCERG1, TCN2, TENT4A, TEX29, TG, TGFB1, TGFB2, TGM2, THSD4, THY1, TIPARP, TLR4, TMEFF2, TMEM120B, TMEM132D, TMEM168, TMEM18, TMX3, TNF, TNFSF15, TNS1, TOX2, TRAF1, TRAF3IP2,
TRAM2, TRDN, TRIM60, TRPM3, TSPAN18, TUBAL3, TYRP1, UACA, UBASH3A, UBD, UBE2L3, UNC13C, UST, VDR, VGLL4, VSTM2B, WASF1, WDR44, WDR7, XPO4, YAF2, YBX3, YES1, YIPF5, ZBTB20,
ZBTB37, ZC3H10, ZHX2, ZNF236, ZNF385B, ZNF827, ZNF91

Gene list: Celiac Disease
An autoimmune disease of gastrointestinal tract that is caused by a reaction located_in small intestine to gliadin, a prolamin (gluten protein) found in wheat, and similar proteins found in the crops of the tribe Triticeae. The disease is associated with HLA-DQ gene. It has_symptom abdominal pain, has_symptom constipation, has_symptom diarrhea, has_symptom nausea and vomiting, and has_symptom loss of appetite. (Human Disease Ontology, DOID_10608)
